Organism: Mus musculus
Source: MSigDB 2026.2.Mm, Mammalian Phenotype Ontology

Members (10):
- Slc45a4 (solute carrier family 45, member 4)
- Trpv3 (transient receptor potential cation channel, subfamily V, member 3)
- Tacr1 (tachykinin receptor 1)
- Gsx1 (GS homeobox 1)
- Btbd9 (BTB domain containing 9)
- Trpa1 (transient receptor potential cation channel, subfamily A, member 1)
- Ntrk1 (neurotrophic tyrosine kinase, receptor, type 1)
- Trpm3 (transient receptor potential cation channel, subfamily M, member 3)
- Trpm8 (transient receptor potential cation channel, subfamily M, member 8)
- Snx11 (sorting nexin 11)

Set: MP_ABNORMAL_THERMOSENSATION
defect in the ability to sense or display a preference for a given temperature
Exact source: MP:0003663
